# NAP1L4

Organism: Homo sapiens
Source: Enrichr library huMAP
Set type: proteins that physically interact with the named protein or belong to its complex
Resource: http://proteincomplexes.org/

Genes (38):
- YBX1 (Y-box binding protein 1)
- RPL23A (ribosomal protein L23a)
- RPL36 (ribosomal protein L36)
- RPL30 (ribosomal protein L30)
- UTP15 (UTP15 small subunit processome component)
- RPL39 (ribosomal protein L39)
- NPM1 (nucleophosmin 1)
- RPL6 (ribosomal protein L6)
- RPL14 (ribosomal protein L14)
- RPS8 (ribosomal protein S8)
- RPL10 (ribosomal protein L10)
- RPL26 (ribosomal protein L26)
- RPLP2 (ribosomal protein lateral stalk subunit P2)
- RPL13 (ribosomal protein L13)
- RPL10A (ribosomal protein L10a)
- RPL27 (ribosomal protein L27)
- RPL18A (ribosomal protein L18a)
- H1-2 (H1.2 linker histone, cluster member)
- RPL7A (ribosomal protein L7a)
- RPS15 (ribosomal protein S15)
- RPL18 (ribosomal protein L18)
- RPL3 (ribosomal protein L3)
- RPL37A (ribosomal protein L37a)
- NPM3 (nucleophosmin/nucleoplasmin 3)
- RPL21 (ribosomal protein L21)
- RPS9 (ribosomal protein S9)
- RPS23 (ribosomal protein S23)
- SRP14 (signal recognition particle 14)
- RPLP0 (ribosomal protein lateral stalk subunit P0)
- RPL31 (ribosomal protein L31)
- RPL22 (ribosomal protein L22)
- RPL27A (ribosomal protein L27a)
- RPL35 (ribosomal protein L35)
- RPS15A (ribosomal protein S15a)
- RPS13 (ribosomal protein S13)
- NAP1L1 (nucleosome assembly protein 1 like 1)
- RPL23 (ribosomal protein L23)
- RPL24 (ribosomal protein L24)
